Organism: Homo sapiens
Source: Harmonizome dataset GO Molecular Function Annotations 2023
Set type: molecular function
Association: gene-molecular function associations from curated gene annotations
Measurement: association by literature curation

Genes (46):
- INKA1 (inka box actin regulator 1)
- DNAJC3 (DnaJ heat shock protein family (Hsp40) member C3)
- CDKN1B (cyclin dependent kinase inhibitor 1B)
- NPM1 (nucleophosmin 1)
- ZNRF4 (zinc and ring finger 4)
- PARVA (parvin alpha)
- PRKRIP1 (PRKR interacting protein 1)
- CAMK2N2 (calcium/calmodulin dependent protein kinase II inhibitor 2)
- GSKIP (GSK3B interacting protein)
- YWHAB (tyrosine 3-monooxygenase/tryptophan 5-monooxygenase activation protein beta)
- SMCR8 (SMCR8-C9orf72 complex subunit)
- MBIP (MAP3K12 binding inhibitory protein 1)
- INKA2 (inka box actin regulator 2)
- SPRED2 (sprouty related EVH1 domain containing 2)
- NCK1 (NCK adaptor protein 1)
- SPRY2 (sprouty RTK signaling antagonist 2)
- SH3BP5 (SH3 domain binding protein 5)
- CDKN1A (cyclin dependent kinase inhibitor 1A)
- PPP1R1B (protein phosphatase 1 regulatory inhibitor subunit 1B)
- QARS1 (glutaminyl-tRNA synthetase 1)
- GMFG (glia maturation factor gamma)
- SNCA (synuclein alpha)
- SOCS3 (suppressor of cytokine signaling 3)
- CAMK2N1 (calcium/calmodulin dependent protein kinase II inhibitor 1)
- CEP43 (centrosomal protein 43)
- RPTOR (regulatory associated protein of MTOR complex 1)
- SPRY4 (sprouty RTK signaling antagonist 4)
- GMFB (glia maturation factor beta)
- CIB1 (calcium and integrin binding 1)
- HEXIM1 (HEXIM P-TEFb complex subunit 1)
- ITPRIP (inositol 1,4,5-trisphosphate receptor interacting protein)
- TRIB1 (tribbles pseudokinase 1)
- SOCS1 (suppressor of cytokine signaling 1)
- PTPN6 (protein tyrosine phosphatase non-receptor type 6)
- IBTK (inhibitor of Bruton tyrosine kinase)
- MACROH2A1 (macroH2A.1 histone)
- CDKN1C (cyclin dependent kinase inhibitor 1C)
- SPRED1 (sprouty related EVH1 domain containing 1)
- MAPK8IP1 (mitogen-activated protein kinase 8 interacting protein 1)
- TAOK3 (TAO kinase 3)
- SH3BP5L (SH3 binding domain protein 5 like)
- DUSP19 (dual specificity phosphatase 19)
- DUS2 (dihydrouridine synthase 2)
- AKT1 (AKT serine/threonine kinase 1)
- CIT (citron rho-interacting serine/threonine kinase)
- RACK1 (receptor for activated C kinase 1)

Gene list: protein kinase inhibitor activity
Stops, prevents or reduces the activity of a protein kinase, an enzyme which phosphorylates a protein. (Gene Ontology, GO_0004860)
Link: http://amigo.geneontology.org/amigo/term/GO:0004860
